Organism: Mus musculus
Source: MSigDB 2026.2.Mm, Mammalian Phenotype Ontology

Members (5):
- Foxi1 (forkhead box I1)
- Lmx1a (LIM homeobox transcription factor 1 alpha)
- Slc26a4 (solute carrier family 26, member 4)
- Efnb2 (ephrin B2)
- Vangl2 (VANGL planar cell polarity 2)

Gene set: MP_DILATED_ENDOLYMPHATIC_SAC
stretched or widened aperture of the luminal space of the endolymphatic sac
Exact source: MP:0006014
